Organism: Bos taurus
Source: Gene Ontology annotations
Aspect: biological process
Evidence codes: IBA biological aspect of ancestor; IEA electronic annotation; ISS sequence or structural similarity

Genes annotated directly (5):
- GON7 (GON7 subunit of KEOPS complex): involved in, ISS; IEA
- YRDC (yrdC N6-threonylcarbamoyltransferase domain containing): involved in, ISS; IBA; IEA
- OSGEPL1 (O-sialoglycoprotein endopeptidase like 1): involved in, IEA
- OSGEP (O-sialoglycoprotein endopeptidase): involved in, IEA; ISS
- LAGE3 (L antigen family member 3): involved in, IBA

GO term: tRNA threonylcarbamoyladenosine modification
The attachment of a carbonyl group and a threonine to the amino group of the adenine residue immediately 3' of the anticodon, in tRNAs that decode ANN codons (where N is any base).
Identifier: GO:0002949
Synonyms: t6A biosynthesis; t6A biosynthetic process; t6A tRNA modification; threonylcarbamoyladenosine anabolism; threonylcarbamoyladenosine biosynthesis; threonylcarbamoyladenosine biosynthetic process
Parent terms: is a tRNA modification
